Set: GOBP_NEGATIVE_REGULATION_OF_AMINE_METABOLIC_PROCESS
Species: Homo sapiens
Database: MSigDB 2026.2.Hs, GO biological process
Description: negative regulation of amine metabolic process
Exact source: GO:0033239

Members (6):
ATP2B4, ITGAM, ITGB2, MIR21, NT5DC2, SNCA
